Organism: Homo sapiens
Source: miEAA, miRPathDB Reactome mature

microRNAs (33):
- hsa-miR-8057
- hsa-miR-31-5p
- hsa-miR-6745
- hsa-miR-6822-3p
- hsa-miR-6748-5p
- hsa-miR-6756-5p
- hsa-miR-5004-3p
- hsa-miR-1287-5p
- hsa-miR-100-5p
- hsa-miR-3940-5p
- hsa-miR-1276
- hsa-miR-363-5p
- hsa-miR-629-5p
- hsa-miR-6802-5p
- hsa-miR-5693
- hsa-miR-6766-5p
- hsa-miR-6839-3p
- hsa-miR-615-3p
- hsa-miR-92b-5p
- hsa-miR-4483
- hsa-miR-1238-5p
- hsa-miR-760
- hsa-miR-34a-5p
- hsa-miR-1293
- hsa-miR-3935
- hsa-miR-4766-5p
- hsa-miR-138-5p
- hsa-miR-4758-5p
- hsa-miR-98-5p
- hsa-miR-4507
- hsa-miR-146a-3p
- hsa-miR-296-3p
- hsa-miR-652-3p

microRNA set: Recognition and association of DNA glycosylase with site containing an affected purine
